# autosomal dominant nonsyndromic deafness 78

Organism: Homo sapiens
Source: Rat Genome Database disease ontology annotations
Evidence codes: IAGP association of genotype and phenotype

An autosomal dominant nonsyndromic deafness characterized by congenital onset of profound bilateral sensorineural hearing loss affecting all frequencies that has material basis in heterozygous mutation in the carboxy-terminal domain of the SLC12A2 gene on chromosome 5q23.3.

Genes annotated directly (1):
- SLC12A2 (solute carrier family 12 member 2): IAGP from ClinVar; IAGP from OMIM; IAGP from ClinVar PMID:25741868

Identifier: DOID:0112159
Synonyms: autosomal dominant deafness 78; DFNA78; HEARING LOSS, AUTOSOMAL DOMINANT 78
Parent terms: is a autosomal dominant nonsyndromic deafness
